Gene set: WP_GDNF_RET_SIGNALING_AXIS
Species: Homo sapiens
Database: MSigDB 2026.2.Hs, WikiPathways
Description: GDNF RET signaling axis
Exact source: WP4830

Members (31):
- RET (ret proto-oncogene)
- ROBO1 (roundabout guidance receptor 1)
- HOXD11 (homeobox D11)
- SLIT2 (slit guidance ligand 2)
- FAT4 (FAT atypical cadherin 4)
- WT1 (WT1 transcription factor)
- FOXC1 (forkhead box C1)
- IFT27 (intraflagellar transport 27)
- ALDH1A2 (aldehyde dehydrogenase 1 family member A2)
- PAX2 (paired box 2)
- ROBO2 (roundabout guidance receptor 2)
- GATA3 (GATA binding protein 3)
- BMP4 (bone morphogenetic protein 4)
- CTNNB1 (catenin beta 1)
- HOXA11 (homeobox A11)
- GFRA1 (GDNF family receptor alpha 1)
- SALL1 (spalt like transcription factor 1)
- SIX2 (SIX homeobox 2)
- GLI3 (GLI family zinc finger 3)
- SOX17 (SRY-box transcription factor 17)
- SPRY1 (sprouty RTK signaling antagonist 1)
- LHX1 (LIM homeobox 1)
- HNF1B (HNF1 homeobox B)
- HOXC11 (homeobox C11)
- GDNF (glial cell derived neurotrophic factor)
- AGTR2 (angiotensin II receptor type 2)
- FOXC2 (forkhead box C2)
- IFT25 (intraflagellar transport 25)
- SOX11 (SRY-box transcription factor 11)
- EYA1 (EYA transcriptional coactivator and phosphatase 1)
- GREM1 (gremlin 1, DAN family BMP antagonist)
